Gene set: LYL1
Organism: Homo sapiens
Source: Harmonizome dataset ChEA Transcription Factor Targets
Set type: transcription factor
Association: target gene-transcription factor associations from low-throughput or high-throughput transcription factor functional studies
Measurement: association by data aggregation
lymphoblastic leukemia associated hematopoiesis regulator 1. This gene represents a basic helix-loop-helix transcription factor. The encoded protein may play roles in blood vessel maturation and hematopoeisis. A translocation between this locus and the T cell receptor beta locus (GeneID 6957) on chromosome 7 has been associated with acute lymphoblastic leukemia. [provided by RefSeq, Sep 2010] (NCBI Entrez Gene Database, 4066)
Link: http://www.ncbi.nlm.nih.gov/gene/4066

Genes (689):
AARS2, ABCB9, ABCC1, ABCG4, ABCG5, ABHD15, ABI3, ACACB, ACKR2, ACOD1, ACSBG2, ADAM18, ADAM23, ADAMTS5, ADGRG1, ADPRHL1, AFF4, AGPAT5, AGPS, AIP, AIRN, AKAIN1, AKAP5, ALDH16A1, ALDH1L1,
ALKBH2, ALPK3, ANAPC16, ANKRD13A, ANKRD13D, ANKRD27, ANKZF1, ANXA9, AP2M1, AP3B1, AP5Z1, APOBEC2, ARHGAP15, ARHGAP28, ARHGDIB, ARL11, ARL9, ARRB1, ASB17, ASCL2, ASIC4, ASIP, ATAD5, ATF2, ATOSB,
ATP10A, ATP13A2, ATP2A3, ATP2B4, ATP6V0A2, AUH, AUNIP, AXL, B3GNT2, B9D2, BANP, BCL2L1, BDKRB1, BIN3, BIVM, BKGD, BMP8A, BNIP5, BPGM, BRCA1, BRINP1, BTBD16, BTC, BTG2, C1orf21,
C1QA, C1QTNF1, C3AR1, CABCOCO1, CABP1, CAPN8, CARD14, CARS1, CARS2, CCDC12, CCDC182, CCDC9, CCK, CCL3, CCL7, CCND3, CCP110, CCR10, CCR2, CD244, CD28, CD34, CD3G, CD40, CD48,
CD84, CDCP2, CDHR4, CDK15, CDKN2D, CDR2L, CEBPA, CEBPE, CENPN, CENPU, CEP20, CEP68, CERS6, CFAP45, CHAC1, CHD9, CHEK2, CHI3L1, CHRNA4, CILK1, CIMIP1, CLDN10, CLDN7, CLEC1A, CLEC4D,
CLEC4E, CLEC4G, CLEC6A, CMAS, CNR2, COG3, COL5A1, COLQ, COMMD7, COMMD9, COX19, CPNE5, CREB3, CREB3L2, CREBBP, CREG1, CREG2, CRYAA, CRYBA4, CRYGN, CTSD, CTSF, CUEDC1, CUTA, CWC25,
CX3CR1, CXXC5, CYB5R1, CYREN, DCAF4, DCAF6, DCP2, DCPS, DCTN6, DDX41, DEFB128, DENND2C, DEPDC1B, DHRS3, DHRS4, DIAPH3, DLGAP1, DLK1, DNAJC11, DNAJC28, DNTT, DOCK10, DOHH, DRC10, DRC7,
DSP, DSTYK, DTWD1, DTX1, DTX2, DUSP2, DYRK3, E2F2, E2F8, EAF1, EFCC1, EFNB2, EGFL7, EGLN3, EGR1, EIF1B, ELK4, ELMO1, EML1, ENDOD1, ENPP5, ENTHD1, ENTREP3, EPHA1, EPHB2,
ERAP1, ERMN, ESRRB, ETV3, EZH1, F11R, F2RL2, F2RL3, F7, FADS1, FADS2, FAHD1, FAIM2, FAM117A, FAM91A1, FANCC, FBLN1, FBXL2, FBXW4, FCER2, FFAR2, FHL3, FILIP1, FNBP1, FNBP1L,
FUCA1, GAREM2, GARIN4, GASK1A, GBP6, GCHFR, GCNT2, GEM, GFOD1, GGCT, GGT1, GIGYF2, GIMAP6, GLYAT, GMEB1, GNA11, GNAQ, GNAS, GNL2, GP1BA, GPATCH8, GPR108, GPR132, GPR161, GPR174,
GRAP2, GRHL2, GRIK1, GRK1, GTF2E2, GTF2IRD2, GUCY2C, HACE1, HAVCR2, HDGF, HEMGN, HEXIM2, HGFAC, HHEX, HIGD2A, HJURP, HLA-DQA1, HLX, HNRNPH3, HOMER3, HPS5, HS6ST3, HTR2A, ICA1, ICAM2,
IFI16, IFNAR2, IFNGR2, IGSF8, IL17RA, IL1R1, IL9R, INSYN2B, INTS1, IP6K3, IQCF5, IRAK3, IRF2BP2, IRGQ, ITGA5, ITGB3, ITLN1, ITM2C, IZUMO1, IZUMO4, JAK1, KAT5, KATNBL1, KCNC1, KCNG1,
KCNJ15, KCNJ2, KCNJ5, KCNK2, KCTD10, KIAA0232, KLHL22, KMO, KPNA1, KRT18, KRT80, KRTCAP2, LAMA4, LAPTM5, LAT, LEFTY2, LIPC, LPP, LRRC25, LRRC4B, LRRC72, LRRC8C, LSMEM1, LST1, LTC4S,
LY6G6F, LYL1, LYRM9, MAP4K2, MAPK14, MAPK4, MBD3L2, MCM3, MCPH1, MED10, MED29, MFHAS1, MGAT1, MICOS10, MIR149, MIR449C, MIR491, MIR802, MIXL1, MLLT1, MMD, MN1, MOB1B, MOB3A, MPHOSPH9,
MPO, MROH2A, MRPS12, MRPS31, MSH2, MSH6, MSRB3, MTCP1, MTMR14, MYLK4, MYO18B, NAAA, NAGLU, NALF1, NAXD, NCAM1, NCOA4, NEK2, NEU1, NEURL3, NFKBIE, NFKBIL1, NINJ1, NIPAL3, NMNAT2,
NMNAT3, NOS3, NOTCH4, NR1H4, NRGN, NSMCE1, NT5C2, NUPR1, NYAP2, NYNRIN, OBSCN, ODF4, OPTC, OR4E2, OR51B6, OR52D1, OR5AU1, OR6K2, ORMDL3, P2RX7, P2RY14, PADI1, PADI3, PAFAH2, PALLD,
PALM, PAN3, PCDHGC4, PDCD1LG2, PDCL3, PDE10A, PDE2A, PDE4D, PDE8B, PDGFRB, PDLIM2, PDZK1IP1, PEX19, PF4, PGAM1, PGAP4, PHACTR3, PHETA2, PHLDA1, PHLDA3, PI16, PICALM, PIGC, PIGL, PIGN,
PIGP, PIGZ, PIP5K1A, PISD, PKD2, PKD2L2, PKNOX1, PLA2G1B, PLA2G4F, PLEKHA4, PMPCB, POLR2E, POMGNT2, POPDC2, PPA2, PPCDC, PPIF, PPP1R12B, PPP1R18, PPP1R9B, PPP2R3A, PPP2R5A, PPP6R1, PRDX3, PRIM1,
PRIM2, PRKAG2, PRKRIP1, PRNP, PROCR, PROKR1, PRR18, PRRX1, PRSS12, PRSS42P, PSMA1, PSMD4, PSMD7, PTGER3, PTP4A3, PTS, PTTG1IP, PUS7L, PXT1, PXYLP1, RAB38, RAB4A, RABAC1, RABEP2, RAD51C,
RAMP1, RAP1GAP2, RASAL1, RASSF6, RASSF8, RBFA, RBL2, RBP2, RELT, REV1, RFC2, RGS1, RHAG, RHCG, RIPOR1, RNASEH2C, RNF130, RNF166, RNF180, RNF220, RPP25, RPS6KA2, RRP8, RSBN1L, RSPH6A,
S1PR1, S1PR2, SAMTOR, SAP130, SAP25, SAPCD1, SASH3, SATB1, SCARB2, SCGN, SCMH1, SCN11A, SCYL2, SDCCAG8, SEC16B, SEC22C, SELP, SEMA4F, SEPHS2, SERGEF, SERPINB10, SERPINB12, SERPINB2, SERPIND1, SETD4,
SGCB, SGF29, SGIP1, SH3BGR, SHROOM3, SIGLEC5, SIK3, SLAIN2, SLC10A5, SLC16A14, SLC17A2, SLC18A2, SLC22A3, SLC24A1, SLC26A11, SLC26A5, SLC26A8, SLC26A9, SLC29A4, SLC32A1, SLC35B4, SLC35F3, SLC36A2, SLC41A3, SLC4A8,
SLC9A2, SMCR8, SMG9, SMIM5, SNAP47, SNHG10, SOAT2, SOCS5, SOX5, SPACA3, SPCS3, SPTA1, SPTBN2, SPTSSA, SRI, SRM, SRP68, SS18L2, SSH1, ST3GAL2, ST7, ST8SIA1, STARD10, STAT3, STAT4,
STAT6, STK25, STUM, STX1A, STX7, SUGP2, SUN2, SWSAP1, SYNC, TAAR1, TAF5L, TAP2, TARS3, TBC1D1, TBC1D30, TBC1D9B, TBX21, TBXT, TCIM, TDRP, TELO2, TESPA1, TEX9, TFEB, TGFB1,
TGM5, TLCD4, TLE3, TLL1, TLR5, TMCC3, TMEM119, TMEM135, TMEM150B, TMEM212, TMEM233, TMEM236, TMEM237, TMEM63A, TMEM88, TMEM9, TMOD2, TMPRSS7, TMPRSS9, TMSB4X, TNFRSF11B, TNFRSF17, TNIP3, TNNT1, TNS4,
TOGARAM2, TOX2, TPD52L1, TPM1, TPM4, TPST2, TRAPPC1, TREM2, TREML1, TREML2, TREML4, TRIM24, TRMT44, TRMT6, TSG101, TSPAN32, TSPYL3, TTC1, TTLL11, TUBA8, TWF2, TWSG1, TXNIP, UBA7, UBE3B,
UBOX5, UBTD2, UBXN11, UBXN2A, UBXN2B, UGGT1, UGT1A5, UPP1, UQCR10, UROS, USP40, VAMP8, VDAC2, VIT, VOPP1, VPS50, VPS52, VWA5B1, WBP2, XCR1, XKR7, YBX2, ZAP70, ZBTB7B, ZC3H7A,
ZCCHC4, ZDBF2, ZDHHC2, ZDHHC4, ZFAT, ZFP1, ZFP3, ZFP36L2, ZFPM1, ZNF22, ZNF592, ZNRF4, ZRSR2P1, ZYX
